Organism: Drosophila melanogaster
Source: FlyEnrichr library GO Molecular Function 2018
Set type: genes annotated to a Gene Ontology molecular function

Genes (37):
Acer Ance Ance-2 Ance-3 Ance-4 ApepP CG11034 CG11626 CG11951 CG13423 CG1440 CG18493 CG2111 CG2493 CG31198 CG31233 CG32473 CG3734 CG3739 CG42335 CG4467 CG46339 CG5849 CG6071 CG7653
CG8773 CG8774 CG9806 CG9953 CtsK1 Dip-B Dip-C DppIII ome Psa SP1029 superdeath

Gene list: aminopeptidase activity (GO:0004177)
